histone H3K14 ubiquitin ligase activity
Macaca mulatta, Gene Ontology annotations

Catalysis of the transfer of a ubiquitin molecule to histone 3 at the lysine-14 residue.

Identifier: GO:0140851
Synonyms: histone H3-K14 ubiquitin ligase activity; histone ubiquitin ligase activity (H3-K14 specific)
Parent terms: is a histone H3 ubiquitin ligase activity
Aspect: molecular function
Evidence codes: IEA electronic annotation

Genes annotated directly (3):
- G2E3 (G2/M-phase specific E3 ubiquitin protein ligase): enables, IEA
- PHF7 (PHD finger protein 7): enables, IEA
- UHRF1 (ubiquitin like with PHD and ring finger domains 1): enables, IEA
